endocytic recycling (GO:0032456)
Mus musculus, miEAA, GO Annotations indirect mature

microRNAs (132):
mmu-miR-466l-5p mmu-miR-340-5p mmu-miR-3089-5p mmu-miR-362-3p mmu-miR-449b mmu-miR-19b-3p mmu-miR-466k mmu-miR-1896 mmu-miR-290a-5p mmu-miR-743a-3p mmu-miR-466d-5p mmu-miR-26a-5p mmu-miR-1943-5p mmu-miR-3965 mmu-miR-669f-3p mmu-miR-222-3p mmu-miR-324-3p mmu-miR-669d-5p mmu-miR-3470a mmu-miR-466e-3p mmu-miR-3102-3p mmu-miR-466m-5p mmu-miR-29b-3p mmu-miR-466m-3p mmu-miR-17-5p
mmu-miR-3085-3p mmu-miR-15a-5p mmu-miR-152-3p mmu-miR-221-3p mmu-let-7b-5p mmu-miR-1958 mmu-miR-721 mmu-miR-374b-5p mmu-miR-7b-5p mmu-miR-344d-3p mmu-miR-873a-5p mmu-miR-329-3p mmu-miR-130a-3p mmu-miR-363-5p mmu-miR-1199-5p mmu-miR-539-5p mmu-miR-466a-3p mmu-miR-30e-5p mmu-miR-495-3p mmu-miR-3473a mmu-miR-148b-3p mmu-miR-3110-5p mmu-miR-466b-3p mmu-miR-185-5p mmu-miR-129-5p
mmu-miR-5098 mmu-miR-466q mmu-miR-466j mmu-miR-301a-3p mmu-miR-223-3p mmu-miR-760-5p mmu-miR-694 mmu-miR-339-5p mmu-miR-541-5p mmu-miR-743b-3p mmu-miR-3069-5p mmu-miR-466p-3p mmu-miR-882 mmu-miR-1946b mmu-miR-10a-5p mmu-miR-466i-3p mmu-miR-5135 mmu-miR-331-3p mmu-miR-703 mmu-miR-1192 mmu-miR-1928 mmu-miR-298-5p mmu-miR-742-3p mmu-miR-181a-5p mmu-miR-292a-5p
mmu-miR-466h-5p mmu-miR-136-5p mmu-miR-1195 mmu-miR-34a-5p mmu-miR-1946a mmu-miR-5101 mmu-miR-29c-3p mmu-miR-24-3p mmu-miR-410-3p mmu-miR-3087-3p mmu-miR-876-5p mmu-miR-34c-5p mmu-miR-301b-3p mmu-miR-466d-3p mmu-miR-1b-5p mmu-miR-466f-3p mmu-miR-361-5p mmu-miR-3078-5p mmu-miR-380-5p mmu-miR-3067-5p mmu-miR-692 mmu-miR-3093-5p mmu-miR-758-3p mmu-miR-129-1-3p mmu-miR-3064-5p
mmu-miR-10b-5p mmu-miR-467g mmu-miR-590-3p mmu-miR-297a-5p mmu-miR-124-3p mmu-miR-1968-5p mmu-miR-425-5p mmu-miR-449c-5p mmu-miR-466o-3p mmu-miR-5125 mmu-miR-466c-3p mmu-miR-449a-5p mmu-miR-129-2-3p mmu-miR-34b-5p mmu-miR-130b-3p mmu-miR-546 mmu-miR-19a-3p mmu-miR-302c-3p mmu-miR-706 mmu-miR-149-5p mmu-miR-466n-5p mmu-miR-669m-5p mmu-miR-297b-3p mmu-miR-467f mmu-miR-148a-3p
mmu-miR-5114 mmu-miR-466i-5p mmu-miR-877-5p mmu-miR-344e-3p mmu-miR-9-5p mmu-miR-3082-3p mmu-miR-29a-3p
